KDELR3 (Homo sapiens): relations recorded in curated interaction databases

KDELR3 interacts with AGPAT3 (IntAct/BioGRID) [PMID 28514442, 33961781]; ALG8 (IntAct/BioGRID) [PMID 28514442, 33961781]; AMFR (BioGRID) [PMID 31949145]; ATP2A3 (BioGRID) [PMID 33961781]; BLK (BioGRID) [PMID 33961781]; CFTR (IntAct) [PMID 26618866]; CRELD1 (BioGRID) [PMID 33961781]; DPEP2 (IntAct/BioGRID) [PMID 26186194, 28514442]; DUOXA2 (BioGRID) [PMID 33961781]; FFAR1 (BioGRID) [PMID 33961781]; FPR2 (BioGRID) [PMID 33961781]; GP5 (BioGRID) [PMID 33961781]; GPR17 (BioGRID) [PMID 33961781]; GPR182 (BioGRID) [PMID 33961781]; GPR45 (BioGRID) [PMID 33961781]; INTS12 (IntAct/BioGRID) [PMID 28514442]; LCN1 (BioGRID) [PMID 33961781]; LPAR2 (BioGRID) [PMID 33961781]; LPAR6 (IntAct/BioGRID) [PMID 26186194, 28514442]; LPCAT3 (IntAct/BioGRID) [PMID 28514442, 33961781]; MBOAT7 (IntAct/BioGRID) [PMID 28514442]; MCM2 (BioGRID) [PMID 25963833]; NAXD (IntAct/BioGRID) [PMID 28514442]; OPALIN (BioGRID) [PMID 33961781]; P2RY8 (BioGRID) [PMID 33961781].
KDELR3 interacts with PCDH20 (IntAct/BioGRID) [PMID 28514442]; POTEF (BioGRID) [PMID 33961781]; REEP5 (BioGRID) [PMID 33961781]; S1PR4 (BioGRID) [PMID 33961781]; SLC1A1 (BioGRID) [PMID 33961781]; SLC22A4 (BioGRID) [PMID 33961781]; SLC22A9 (IntAct/BioGRID) [PMID 28514442]; SLC2A1 (BioGRID) [PMID 33961781]; SLC39A4 (BioGRID) [PMID 26186194]; SLC4A2 (IntAct/BioGRID) [PMID 28514442, 33961781]; SPPL2B (IntAct/BioGRID) [PMID 28514442, 33961781]; SYP (IntAct/BioGRID) [PMID 28514442]; TGOLN2 (BioGRID) [PMID 35696571]; TLCD4 (IntAct/BioGRID) [PMID 28514442, 33961781]; TMEM171 (IntAct/BioGRID) [PMID 26186194, 28514442]; TMEM63A (BioGRID) [PMID 33961781]; TMEM72 (BioGRID) [PMID 33961781]; TSPAN2 (IntAct/BioGRID) [PMID 32296183, 33961781]; VIPR1 (BioGRID) [PMID 33961781]; VIPR2 (BioGRID) [PMID 33961781]; VSIG4 (IntAct/BioGRID) [PMID 26186194, 28514442].